Set: immune system disease
Species: Homo sapiens
Database: Harmonizome dataset DISEASES Experimental Gene-Disease Association Evidence Scores
Description: A disease of anatomical entity that is located_in the immune system. (Human Disease Ontology, DOID_2914)
Set type: disease
Association: gene-disease associations by integrating evidence from experimental studies
Measurement: genetic association by data aggregation from genome-wide association and other genetic association studies

Genes (379):
HLA-DQA1, CFB, SLC44A4, ITPA, CFAP251, NPRL3, LPP, HBG2, HLA-C, OR51B5, ARHGEF3, OR52A1, MMP26, UGT1A3, UGT1A8, OR51I1, IKZF1, TAOK1, HLA-A, JMJD1C, HBM, ATXN2, BLK, TMCC2, RAET1L,
HLA-DPA1, OR51V1, NAB1, OLIG3, UBQLNL, CCND3, TYR, CCDC88B, ULBP3, RGS1, CCR3, GPR19, TET3, TREH, RNASET2, C1QTNF6, TF, ETS1, ITGAM, RASGRP3, IL18RAP, TAGAP, HFE, MYB, FAP,
RERE, OR52E2, BET1L, IL21, OR51F1, DENND1B, DNM3, OR52B4, PTPRK, TNFSF15, OR51D1, TRIM5, SH2B3, TNFAIP3, OR52H1, FANCA, SPIB, OR52I2, IL18R1, EXOC3L4, PUS10, BLTP1, BLTP3A, ITPKC, CXCR5,
CLEC16A, MANBA, CDKN1B, LRRC18, IL12RB2, OR52A4P, DRAM1, CAPSL, VWA7, RAD51B, SLC15A4, NOTCH4, HBS1L, SLC9A4, EHD3, XKR6, ITGAX, OR51L1, PHF19, ARID5B, UBE2E3, OR52J3, HLA-DOB, FCGR2A, SIRPA,
TMPRSS6, PTTG1, BCL11A, HLA-DRB1, DOK6, RUNX3, RPS6KA4, TNXB, ADAD1, PHRF1, PTPN2, HBD, ATF6B, HBG1, TNPO3, RTCB, MIA, ADPRH, FAM167A-AS1, AGPAT1, FKBPL, BACH2, DDX39B, TFR2, RNF5,
PSORS1C2, PSORS1C1, ZC3H7B, IFIH1, CSNK2A1, ZMIZ1, RPL3, HBE1, DNAAF9, IL12A, LOC392787, UBASH3A, ICOSLG, OR51E2, GTF2H4, MICA, DDX6, SLC1A2, IKZF3, MCPH1, TNFRSF1A, MMEL1, MUC21, CCR4, IL2RA,
PROCR, INAVA, ATAT1, MUCL3, LYN, TNIP1, MICB, POU5F1, ICOS, OR56A4, PXK, PLEK, C6orf15, ARHGAP31, AFF1, HLA-E, GSDMA, RPP21, TRIM31, ERBB3, TRIM15, RRM1, ELF1, LBH, HBB,
PLCL2, RPS26, STIM1, POU2AF1, PRDM1, HIP1, SPRED2, TPM1, CREBL2, PRR14, CENPU, EHMT2, GZMB, RMI2, CASP7, HLA-G, TRIM26, IER3, IL7R, HERC2, NEU1, XCR1, CD40, LRRC2, TMSB4X,
ZC3H10, BAG6, PCIF1, SKIC2, NAP1L4, HLA-DQA2, SMOC2, PARK7, TICAM1, SCUBE1, LTF, LINC00208, REL, EIF4E, HLA-DPB1, PRRT1, PTPN11, NFIA, SOX5, IL2, TNFSF4, PTPN22, CD247, PRRC2A, ATG5,
NMNAT2, STX17, YDJC, ICA1, TNKS, CDK2, PDHX, HLA-DPB2, BAD, IKZF4, ELMO1, FRMD4B, CSMD1, CDH7, DNAJC6, MYH15, ZNF689, MYNN, CCR2, ANKRD55, RNF145, BRAP, TECRL, HSPA1L, HECA,
PRDX5, HBZ, MACROD2, LY6G6C, HECTD4, MPIG6B, INSC, JAZF1, IRF5, APOM, MED30, ROR1, NFE2, SYT9, SLC9A2, LAMC2, RAB5B, UBE2L3, DLEU1, FBXL20, KCNMB3, IFI16, SOX6, LRRIQ4, B3GAT2,
DAB1, CTLA4, SIPA1L2, NAALADL2, WNT3, FYCO1, MCC, STAT4, ZNF639, ANXA11, GRB10, MYH7B, PLXNA4, COL25A1, RETNLB, TTC34, XPO1, DDA1, WHR1, IL13, NAA25, SLC24A3, MTARC1, DCC, SCHIP1,
PELI1, SEM1, KCTD12, ZFHX3, LEF1, DGKZ, ZNF385B, USP34, TNFSF18, AJAP1, HUNK, SLC29A3, LINC02901, PFKFB3, IL10, NTNG2, PHEX, SUCNR1, TG, TMTC2, SUOX, MICAL3, WDFY4, ALPK1, CUX2,
FOXP1, OS9, NCALD, CCR6, GHR, GRIK4, ZFP36L1, PRMT2IP, ALPK2, SLC1A7, TBL1XR1, AMY1A, ERG, OSBPL8, RASAL2, BANK1, IRF4, CRH, IL33R, APOBEC4, LYST, ATP6V0A4, PRDM5, FAS, CD274,
RGL1, BTBD1, SCN10A, SEZ6L2, IGHV2-70, OR4A15, MAD2L1, NEGR1, LINGO1, TIMMDC1, TMC2, SLC7A11, PPRC1, KLHL29, YTHDC2, MRPS22, FIG4, FRMD6, CD80, SPANXN3, HERC1, LINGO2, PPTC7, NRXN1, CAMTA1,
PPM1L, SEMA5A, IL17RD, SORCS2
